GO term: CDP-choline pathway
Species: Mus musculus
Database: Gene Ontology annotations
Description: The phosphatidylcholine biosynthetic process that begins with the phosphorylation of choline and ends with the combination of CDP-choline with diacylglycerol to form phosphatidylcholine.
Identifier: GO:0006657
Synonyms: Kennedy pathway; phosphatidylcholine biosynthesis from choline
Parent terms: is a phosphatidylcholine biosynthetic process
Aspect: biological process
Evidence codes: IBA biological aspect of ancestor; IDA direct assay; IEA electronic annotation; ISO sequence orthology; ISS sequence or structural similarity

Genes annotated directly (4):
- Chka (choline kinase alpha): involved in, IBA
- Chkb (choline kinase beta): involved in, IBA
- Pcyt1a (phosphate cytidylyltransferase 1, choline, alpha isoform): involved in, IDA PMID:12842190; IEA; ISS; ISO
- Pcyt1b (phosphate cytidylyltransferase 1, choline, beta isoform): involved in, IDA PMID:12842190; IEA; ISO
